Organism: Mus musculus
Source: Mouse Genome Informatics, Mammalian Phenotype annotations of single-gene genotypes (part 2 of 5)

Genes whose perturbation gives this phenotype, continued:
- Or8a1b: Or8a1b<tm1.1(COP4*/EYFP)Tboz>/Or8a1b<tm1.1(COP4*/EYFP)Tboz>
- Crb2: Crb2<tm1.1Wij>/Crb2<tm1.1Wij> PMID:23001562
- Sp7: Sp7<tm1.1Amc>/Sp7<tm1.1Amc> PMID:27134141
- Lancl1: Lancl1<em1Vdd>/Lancl1<em1Vdd> PMID:28106097
- Mapk8ip3: Mapk8ip3<tm1Ysok>/Mapk8ip3<tm1Ysok> PMID:17977657
- Itm2a: Itm2a<tm1Buck>/Y PMID:23650549; Itm2a<tm1Buck>/Itm2a<tm1Buck> PMID:23650549; Itm2a<tm1.1Buck>/Y PMID:23650549; 3 more
- Lgr6: Lgr6<tm1Cle>/Lgr6<tm1Cle> PMID:20223988; Lgr6<tm2.1(cre/ERT2)Cle>/Lgr6<tm2.1(cre/ERT2)Cle> PMID:20223988
- Rorb: Rorb<tm1.1(cre)Hze>/Rorb<+>
- Cdr1os: Cdr1os<em2Dpbl>/Cdr1os<em2Dpbl> PMID:29887379; Cdr1os<em2Dpbl>/Y PMID:29887379; Cdr1os<em1Dpbl>/Cdr1os<em1Dpbl> PMID:29887379; 1 more
- Adamts4: Adamts4<tm1.1Eam>/Adamts4<tm1.1Eam> PMID:15334469; Adamts4<tm1.1Boer>/Adamts4<tm1.1Boer> PMID:21584905
- Kiz: Kiz<tm1.1Cpl>/Kiz<tm1.1Cpl> PMID:18423593
- Trpm5: Trpm5<tm1Dgen>/Trpm5<tm1Dgen>
- Tert: Tert<tm1Fish>/Tert<tm1Fish> PMID:10583505; Tert<tm2.1Sear>/Tert<tm2.1Sear> PMID:19571879
- Calm4: Calm4<tm1Mso>/Calm4<tm1Mso> PMID:25316000
- Fermt2 (fermitin family member 2): Fermt2<tm1.1Gxo>/Fermt2<tm1.1Gxo> PMID:26151572; Fermt2<tm1.1Gxo>/Fermt2<+> PMID:26151572
- Oip5os1: Oip5os1<tm1.2Dpbl>/Oip5os1<tm1.2Dpbl> PMID:29887379; Oip5os1<em1Shx>/Oip5os1<em1Shx> PMID:29420831
- Il17f: Il17f<tm1(Thy1)Weav>/Il17f<tm1(Thy1)Weav> PMID:19119024
- Gbx2: Gbx2<tm1.1Alj>/Gbx2<tm1.1Alj> PMID:12367504; Gbx2<tm1.1Mrt>/Gbx2<tm1.1Alj> PMID:12367504
- Daxx (Fas death domain-associated protein): Daxx<tm2Led>/Daxx<tm2Led>
- Ptpro: Ptpro<tm1Shs>/Ptpro<tm1Shs>
- Hoxd: Hoxd<tm3Ddu>/Hoxd<tm3Ddu> PMID:9521905; Hoxd<tm4Ddu>/Hoxd<tm4Ddu> PMID:9733096
- Sost: Sost<tm2.1Vlcg>/Sost<tm2.1Vlcg> PMID:23918385
- Trim3: Trim3<tm1.2Kstrn>/Trim3<tm1.2Kstrn> PMID:24086586
- Adcy3: Adcy3<tm1Dgen>/Adcy3<+>
- Pja1: Pja1<m1Yah>/?
- Pou6f2: Pou6f2<tm1Nat>/Pou6f2<tm1Nat>
- Kif5c: Kif5c<tm1Gsn>/Kif5c<tm1Gsn>
- Pclo: Pclo<tm1Sud>/Pclo<tm1Sud>; Pclo<tm3.1Sud>/Pclo<tm3.1Sud>; Pclo<tm2Sud>/Pclo<tm2Sud>; 1 more
- Dntt: Dntt<tm1Gfn>/Dntt<tm1Gfn> PMID:8356452
- Adam18: Adam18<tm1Osb>/Adam18<tm1Osb> PMID:27357688
- Foxi3: Foxi3<tm1.1Akg>/Foxi3<tm1.1Akg> PMID:24650709; Foxi3<em3Akg>/Foxi3<em3Akg> PMID:37041148; Foxi3<em2Ybz>/Foxi3<em2Ybz> PMID:37041148
- Cdx1: Cdx1<tm4.1(Cdx2)Lhn>/Cdx1<tm4.1(Cdx2)Lhn> PMID:19328777
- Csk: Csk<tm1Sia>/Csk<+> PMID:8513497
- Htr5b (5-hydroxytryptamine (serotonin) receptor 5B): Htr5b<tm1Lex>/Htr5b<tm1Lex>
- Bard1: Bard1<tm2Thl>/Bard1<tm2Thl> PMID:18443292
- Snx2: Snx2<tm1Mag>/Snx2<tm1Mag> PMID:12388759
- Git1: Git1<Gt(FHCRC-GT-S10-12C1)Sor>/Git1<+> PMID:17565117
- Col2a1: Col2a1<tm1.1Mcali>/Col2a1<tm1.1Mcali> PMID:22248926; Col2a1<tm1Dshh>/Col2a1<+> PMID:24475193
- H1f8: H1f8<tm1Eya>/H1f8<tm1Eya>
- Syt1 (synaptotagmin I): Syt1<tm2Sud>/Syt1<tm2Sud> PMID:11242035; Syt1<tm4Sud>/Syt1<tm4Sud> PMID:11242035; Syt1<tm6Sud>/Syt1<tm6Sud> PMID:12351718; 1 more
- Neurog3: Neurog3<tm1.1Ggr>/Neurog3<tm1.1Ggr> PMID:15297605; Neurog3<tm3.1Ggr>/Neurog3<tm3.1Ggr> PMID:20364088
- Fndc11: Fndc11<em1Osb>/Fndc11<em1Osb> PMID:27357688
- Rgs5: Rgs5<tm1Dgen>/Rgs5<tm1Dgen>; Rgs5<tm1.1Rgan>/Rgs5<tm1.1Rgan> PMID:18418378
- Tdp2: Tdp2<Gt(RRS512)Byg>/Tdp2<Gt(RRS512)Byg> PMID:19598121; Tdp2<tm1Huy>/Tdp2<tm1Huy> PMID:23505375
- Hba: Hba<g2>/Hba<g2> PMID:6618166; Hba<tm1.1Ney>/Hba<tm1.1Ney> PMID:12920035; Hba<c2>/Hba<c2>
- St3gal2: St3gal2<tm2Jxm>/St3gal2<tm2Jxm> PMID:12393657
- Hoxb4: Hoxb4<tm1Karl>/Hoxb4<tm1Karl> PMID:14962901; Hoxb4<tm1.1Mev>/Hoxb4<tm1.1Mev> PMID:21278354
- Pcdhg: Pcdhg<tm1Xzw>/Pcdhg<tm1Xzw> PMID:12467588; Pcdhg<tm2.1Tman>/Pcdhg<tm2.1Tman> PMID:22884324; Pcdhg<em8Rwb>/Pcdhg<em8Rwb> PMID:31877124; 1 more
- Chn1: Chn1<tm1.1Schei>/Chn1<tm1.1Schei>
- Cbfb: Cbfb<tm1.1Ddg>/Cbfb<tm1.1Ddg> PMID:26418744
- Rax (retina and anterior neural fold homeobox): Rax<tm1.1Lwd>/Rax<tm1.1Lwd> PMID:15789424
- Rad23a: Rad23a<tm1Jhjh>/Rad23a<tm1Jhjh> PMID:12815074; Rad23a<tm1(HBB)Laat>/Rad23a<tm1(HBB)Laat> PMID:18369441; Rad23a<tm2(HBB)Laat>/Rad23a<tm2(HBB)Laat> PMID:18369441
- Ttn: Ttn<tm1Her>/Ttn<+> PMID:12464612; Ttn<tm1Her>/Ttn<tm1Her> PMID:12464612; Ttn<tm3.1Mgot>/Ttn<tm3.1Mgot> PMID:21555460
- Eif5a2: Eif5a2<tm1d(EUCOMM)Hmgu>/Eif5a2<tm1d(EUCOMM)Hmgu> PMID:26037925
- Tsg101: Tsg101<tm1Kuw>/Tsg101<tm1Kuw> PMID:12482969
- Kcnq1: Kcnq1<tm4Kpfe>/Kcnq1<tm4Kpfe> PMID:15498462
- Mir124a-2: Mir124a-2<tm1.1Tfur>/Mir124a-2<tm1.1Tfur> PMID:35868558
- Hccs: Arhgap6/Hccs/Mid1<tm1Hzo>/Arhgap6/Hccs/Mid1<tm1Hzo> PMID:12444108; Arhgap6/Hccs/Mid1<tm1Hzo>/Y PMID:12444108
- Gpr37: Gpr37<tm1Gtva>/Gpr37<tm1Gtva> PMID:15218106
- Spmip8: Spmip8<tm1.1Osb>/Spmip8<tm1.1Osb> PMID:27357688
- Amotl1: Amotl1<em2Rstot>/Amotl1<em2Rstot> PMID:30375152; Amotl1<em3Rstot>/Amotl1<em3Rstot> PMID:30375152
- Cenpb: Cenpb<tm1Rpe>/Cenpb<tm1Rpe> PMID:9740654; Cenpb<tm1Gmay>/Cenpb<tm1Gmay> PMID:9933410
- Oprl1: Oprl1<tm1Dgen>/Oprl1<tm1Dgen>
- Mcm4: Mcm4<Gt(RRE056)Byg>/Mcm4<+> PMID:17143284
- Sema3g: Sema3g<tm1Aug>/Sema3g<tm1Aug> PMID:20947821
- Syvn1: Syvn1<tm1.1Dfan>/Syvn1<tm1.1Dfan> PMID:24636985
- Arg1: Arg1<tm1.1Lky>/Arg1<tm1.1Lky> PMID:17450126
- Ogfod1: Ogfod1<tm1d(KOMP)Wtsi>/Ogfod1<tm1d(KOMP)Wtsi> PMID:24550447
- Gpx4: Gpx4<tm1Prol>/Gpx4<+> PMID:12566075
- Ftsj1: Ftsj1<Gt(RRD143)Byg>/Y
- Ndufaf2: Ndufaf2<tm1Itl>/Ndufaf2<tm1Itl> PMID:23702311
- Cxcl12: Cxcl12<tm2Tng>/Cxcl12<+> PMID:12707343
- Kcnt2: Kcnt2<tm1.1Clin>/Kcnt2<tm1.1Clin>
- Prox2: Prox2<tm1Aoh>/Prox2<tm1Aoh> PMID:16470382; Prox2<tm1Aoh>/Prox2<+> PMID:16470382
- Nab2: Nab2<tm1Jmi>/Nab2<tm1Jmi> PMID:16136673
- Sntb2: Sntb2<tm1Scf>/Sntb2<tm1Scf> PMID:15548643
- Lama1: Lama1<tm1Olf>/Lama1<tm1Olf> PMID:16100707; Lama1<tm1.1Arhi>/Lama1<tm1.1Arhi> PMID:21983115; Lama1<tm1.1Arhi>/Lama1<tm1.2Arhi> PMID:21983115
- Nmnat1: Nmnat1<tm1Ruch>/Nmnat1<tm1Ruch> PMID:29674119
- Mapk4: Mapk4<tm1Melo>/Mapk4<tm1Melo> PMID:20956558
- Mir182: Mir182<tm1.1Dgk>/Mir182<tm1.1Dgk> PMID:25180607
- Slc22a2 (solute carrier family 22 (organic cation transporter), member 2): Slc22a2<tm1Ahs>/Slc22a2<tm1Ahs> PMID:14560032
- Zfp282: Zfp282<em1Bbw>/Zfp282<em1Bbw> PMID:38050179
- Htra4: Htra4<tm1.2Hohj>/Htra4<tm1.2Hohj> PMID:26353049
- Tfap2c: Tfap2c<tm1Hsc>/Tfap2c<tm1Hsc> PMID:11857798
- Nefl: Nefl<tm1(cre/ERT)Nat>/Nefl<tm1(cre/ERT)Nat> PMID:19116659; Nefl<tm1.1Liem>/Nefl<tm1.1Liem> PMID:25552649
- Gpr37l1: Gpr37l1<tm1Lex>/Gpr37l1<tm1Lex>; Gpr37l1<tm1.1Gtva>/Gpr37l1<tm1.1Gtva> PMID:24062445
- Tcrd-V5: Tcrd-V5<tm1Slek>/Tcrd-V5<tm1Slek> PMID:17579065
- Mxra8: Mxra8<Gt(OST346428)Lex>/Mxra8<Gt(OST346428)Lex>
- Actb: Actb<tm1Itl>/Actb<tm1Itl> PMID:21240280
- Col5a1: Col5a1<tm2.1Rjw>/Col5a1<tm2.1Rjw> PMID:22159420
- Sez6l2: Sez6l2<tm1Hta>/Sez6l2<tm1Hta> PMID:16814779
- Msi1: Msi1<tm1.1(cre/ERT2)Njen>/Msi1<+> PMID:23132814
- Pdpk1: Pdpk1<tm1.1Mlw>/Pdpk1<tm1.1Mlw> PMID:12110585
- Ocrl: Ocrl<tm1Nbm>/Ocrl<tm1Nbm> PMID:9593760
- Sun2: Sun2<tm1Mhan>/Sun2<tm1Mhan> PMID:19509342; Sun2<tm1.1Cyh>/Sun2<tm1.1Cyh> PMID:26035387
- Oosp3: Oosp3<em1Osb>/Oosp3<em1Osb> PMID:32231122
- Glul: Glul<tm1.1Geno>/Glul<tm1.1Geno> PMID:25870278
- Map3k10: Map3k10<tm1Lex>/Map3k10<tm1Lex> PMID:18414056
- Fxyd2: Fxyd2<tm1Kdr>/Fxyd2<tm1Kdr> PMID:15755730
- Dlc1: Dlc1<tm1Lec>/Dlc1<+> PMID:15710412; Dlc1<tm1.1Lowy>/Dlc1<tm1.1Lowy> PMID:23010077
- Phf10: Phf10<tm1.1Grc>/Phf10<tm1.1Grc>
- Rps27: Rps27<em2(Rps27l)Mbar>/Rps27<em2(Rps27l)Mbar> PMID:37306301
- Tead1: Tead1<tm1.1Wtp>/Tead1<tm1.1Wtp>
- Tnnt2: Tnnt2<tm1Mmto>/Tnnt2<+> PMID:18671960
- Cdc45: Cdc45<tm1Dta>/Cdc45<+> PMID:11416137
- Fstl1: Fstl1<Gt(P086B03)Wrst>/Fstl1<Gt(P086B03)Wrst> PMID:20861081
- Plpp2: Plpp2<tm1Grid>/Plpp2<tm1Grid> PMID:10992322
- Stap1: Stap1<em1Jaku>/Stap1<em1Jaku> PMID:31996024
- Pax6os1: Pax6os1<em1Rttr>/Pax6os1<em1Rttr>
- Peg12 (paternally expressed 12): Peg12<tm1Brn>/Peg12<tm1Brn> PMID:15681612
- Fezf1: Fezf1<tm1.1(cre/folA)Hze>/Fezf1<+>
- Patz1: Patz1<tm1.2Welm>/Patz1<tm1.2Welm> PMID:24204913
- Tmprss13: Tmprss13<tm1Dgen>/Tmprss13<tm1Dgen>
- Pax4: Pax4<tm1.1Aman>/Pax4<tm1.1Aman> PMID:22717987
- Mcl1: Mcl1<tm3Sjk>/Mcl1<tm3Sjk> PMID:14668867
- Ctla4: Ctla4<tm1Yliu>/Ctla4<tm1Yliu> PMID:16037385
- Hif1a: Hif1a<tm1Mcs>/Hif1a<tm1Mcs> PMID:15781641; Hif1a<tm2Mcs>/Hif1a<tm2Mcs> PMID:16510872
- Kremen1: Kremen1<tm1Dgen>/Kremen1<tm1Dgen> PMID:18505822
- Slc25a4: Slc25a4<tm1Dwa>/Slc25a4<+> PMID:9207786
- Tonsl: Tonsl<em1Tjch>/Tonsl<+> PMID:30773278
- Evc2: Evc2<tm2Mis>/Evc2<tm2Mis> PMID:26219237
- Cyp3a13: Cyp3a13<tm1Nki>/Cyp3a13<tm1Nki> PMID:17975676
- Gclc: Gclc<tm1Mwl>/Gclc<+> PMID:10805773
- Prdx6 (peroxiredoxin 6): Prdx6<tm1Abf>/Prdx6<tm1Abf> PMID:14644414; Prdx6<tm1a(EUCOMM)Wtsi>/Prdx6<tm1a(EUCOMM)Wtsi> PMID:24652767
- St8sia1: St8sia1<tm1Rlp>/St8sia1<tm1Rlp> PMID:11133999
- Cbln3: Cbln3<tm1Jim>/Cbln3<tm1Jim> PMID:17030622
- Slc6a3: Slc6a3<tm1.1(cre)Bkmn>/Slc6a3<tm1.1(cre)Bkmn> PMID:16865686; Slc6a3<tm1(cre)Bkmn>/Slc6a3<tm1(cre)Bkmn> PMID:16865686; Slc6a3<tm1(cre)Xz>/Slc6a3<+> PMID:15763133; 1 more
- Tspoap1 (TSPO associated protein 1): Tspoap1<tm1Sud>/Tspoap1<tm1Sud>
- Bpifb3: Bpifb3<tm1Lex>/Bpifb3<tm1Lex>
- Spaca7: Spaca7<em1Osb>/Spaca7<em1Osb> PMID:27357688
- Calb2: Calb2<tm1(cre)Zjh>/Calb2<tm1(cre)Zjh>; Calb2<tm2.1(cre/ERT2)Zjh>/Calb2<+>
- Fanci: Fanci<em1Szh>/Fanci<em1Szh> PMID:34373449
- Smpd4: Smpd4<tm2b(KOMP)Wtsi>/Smpd4<tm2b(KOMP)Wtsi>
- Rmrp: Rmrp<tm1Whah>/Rmrp<+> PMID:22039455; Rmrp<tm1.1Whah>/Rmrp<+> PMID:22039455
- Snx1: Snx1<tm1Mag>/Snx1<tm1Mag> PMID:12388759
- Scn5a (sodium channel, voltage-gated, type V, alpha): Scn5a<tm1(SCN5A)Rdn>/Scn5a<tm1(SCN5A)Rdn> PMID:17083109
- Il20rb: Il20rb<tm1Lex>/Il20rb<tm1Lex> PMID:18264109
- Pdzd4: Pdzd4<Gt(RRO278)Byg>/Y
- Ednra: Ednra<tm2Ywa>/Ednra<tm2Ywa> PMID:14585980
- Fgf6: Fgf6<tm1Ffi>/Fgf6<tm1Ffi> PMID:9303352
- Il17rc: Il17rc<tm1Lex>/Il17rc<tm1Lex> PMID:18264109
- Apela: Apela<em1Shx>/Apela<em1Shx> PMID:29420831
- Crot: Crot<em1Akw>/Crot<em1Akw> PMID:33356393
- Aldh3a1: Aldh3a1<tm1Jpi>/Aldh3a1<tm1Jpi> PMID:11784860
- Gtf2i: Gtf2i<tm1.1Bdash>/Gtf2i<tm1.1Bdash> PMID:27194223
- Prokr1: Prokr1<tm1Api>/Prokr1<tm1Api> PMID:16537498
- Efemp2: Efemp2<tm1Dgen>/Efemp2<+>
- Nfkbib: Nfkbib<tm1Jpmz>/Nfkbib<tm1Jpmz> PMID:12397017
- Maff: Maff<tm1Jeng>/Maff<tm1Jeng> PMID:10409670; Maff<tm1.1Jeng>/Maff<tm1.1Jeng> PMID:10409670
- Mirc19: Mirc19<tm1.1Arte>/Mirc19<tm1.1Arte> PMID:23658634
- Cpeb4: Cpeb4<tm1d(EUCOMM)Wtsi>/Cpeb4<tm1d(EUCOMM)Wtsi> PMID:27381259
- Cdk1: Cdk1<tm1(Cdk2)Kald>/Cdk1<+> PMID:18787066
- Nfkb1: Nfkb1<Gt(pT1ATGBetageo)1Ruiz>/Nfkb1<Gt(pT1ATGBetageo)1Ruiz> PMID:12904583
- Neil2: Neil2<tm1Tkhz>/Neil2<tm1Tkhz> PMID:26245904
- Epb41l1: Epb41l1<tm1.1Aliv>/Epb41l1<tm1.1Aliv> PMID:19225127
- Pax3: Pax3<tm1Mrc>/Pax3<tm1Mrc> PMID:15489287; Pax3<tm1.1Sjc>/Pax3<+> PMID:11857794; Pax3<tm2.1Joe>/Pax3<tm2.1Joe> PMID:20045680
- Cxcr6: Cxcr6<tm1Litt>/Cxcr6<tm1Litt> PMID:10975845
- Podxl: Podxl<tm2Kmn>/Podxl<tm2Kmn> PMID:25303643
- Stat1: Stat1<tm1.2Mmul>/Stat1<tm1.2Mmul> PMID:21553074
- Sgpl1: Sgpl1<tm1a(KOMP)Saba>/Sgpl1<+> PMID:22781001
- Odc1: Odc1<tm1Jlc>/Odc1<+> PMID:11533243
- Hdac6: Hdac6<tm1Pmt>/Hdac6<tm1Pmt> PMID:18180281; Hdac6<tm1Pmt>/Y PMID:18180281
- Fnip2 (folliculin interacting protein 2): Fnip2<tm1.2Lss>/Fnip2<tm1.2Lss> PMID:25775561
- Nsun6: Nsun6<tm1a(EUCOMM)Hmgu>/Nsun6<tm1a(EUCOMM)Hmgu> PMID:33330931
- Thada: Thada<em1Zsg>/Thada<em1Zsg> PMID:35480478
- Nras: Nras<tm1Rak>/Nras<tm1Rak> PMID:7878045; Nras<tm1Mok>/Nras<tm1Mok> PMID:18059342; Nras<tm3Emfu>/Nras<tm3Emfu> PMID:23418499; 1 more
- Arnt: Arnt<tm1Oha>/Arnt<+> PMID:9398442; Arnt<tm1Gonz>/Arnt<tm1Gonz> PMID:11043581
- Prkar2a: Prkar2a<tm1Gsm>/Prkar2a<tm1Gsm> PMID:9380760
- Nr5a1: Nr5a1<tm2Klp>/Nr5a1<tm2Klp> PMID:11124111; Nr5a1<tm2.1Hain>/Nr5a1<tm2.1Hain> PMID:22987798
- Scx: Scx<tm1Stzr>/Scx<tm1Stzr> PMID:17567668
- Aldoc: Aldoc<tm2Ksak>/Aldoc<tm2Ksak> PMID:24475166
- Topbp1: Topbp1<tm1.1Dsh>/Topbp1<tm1.1Dsh> PMID:21149450
- Rims2 (regulating synaptic membrane exocytosis 2): Rims2<tm1.2Schc>/Rims2<tm1.2Schc> PMID:17124501
- Gmnn: Gmnn<tm1Tjm>/Gmnn<tm1Tjm> PMID:21041951
- Hat1: Hat1<tm1Mrpa>/Hat1<+> PMID:23754951
- Erbb4: Erbb4<tm1.1(cre/ERT2)Aibs>/Erbb4<+> PMID:20023653
- Sox4: Sox4<tm1Vlf>/Sox4<tm1Vlf> PMID:18064674
- Tfec: Tfec<tm1Est>/Tfec<tm1Est> PMID:11930005
- Ppp1r36dn: Ppp1r36dn<em1Shx>/Ppp1r36dn<em1Shx> PMID:29420831
- Igsf1: Igsf1<tm1Zuk>/Igsf1<tm1Zuk> PMID:12832474
- Cdx4: Cdx4<tm1Jdes>/Y PMID:16396910
- Numbl: Numbl<tm1Wmz>/Numbl<tm1Wmz> PMID:12410312
- Kif4: Kif4<Gt(AA0042)Wtsi>/Y
- Adcyap1r1 (adenylate cyclase activating polypeptide 1 receptor 1): Adcyap1r1<tm1.2Gsc>/Adcyap1r1<tm1.2Gsc> PMID:11466423; Adcyap1r1<tm1Aba>/Adcyap1r1<tm1Aba> PMID:11032869
- Ackr4: Ackr4<tm1Dgen>/Ackr4<tm1Dgen>; Ackr4<tm1Ccbl>/Ackr4<+> PMID:17485674
- Vav1 (vav guanine nucleotide exchange factor 1): Vav1<tm3Tyb>/Vav1<tm3Tyb> PMID:16169499
- Sdr16c6: Sdr16c6<tm1d(KOMP)Wtsi>/Sdr16c6<tm1d(KOMP)Wtsi> PMID:31562240
- Itga2: Itga2<tm1Eck>/Itga2<tm1Eck> PMID:11788609; Itga2<tm1.1Tkun>/Itga2<tm1.1Tkun>
- Pbx2: Pbx2<tm1Mlc>/Pbx2<tm1Mlc> PMID:15169896
- Avp: Avp<tm2Lja>/Avp<tm2Lja> PMID:14660745; Avp<tm1.1(cre)Hze>/Avp<+>
- Cabp1: Cabp1<tm1Alee>/Cabp1<tm1Alee> PMID:24631676
- Krt12: Krt12<tm3(cre)Wwk>/Krt12<tm3(cre)Wwk> PMID:16431949
- B3glct: B3glct<tm1a(KOMP)Wtsi>/B3glct<tm1a(KOMP)Wtsi> PMID:31600785
- Arl13b: Arl13b<tm1c(EUCOMM)Wtsi>/Arl13b<tm1c(EUCOMM)Wtsi> PMID:27153923
- C1qa: C1qa<tm1.1Tenn>/C1qa<tm1.1Tenn> PMID:18400300
- Kmt2b (lysine (K)-specific methyltransferase 2B): Kmt2b<tm1.1Afst>/Kmt2b<tm1.1Afst> PMID:16540515
- Snca: Snca<tm1.1Vlb>/Snca<tm1.1Vlb>
- Slamf6: Slamf6<tm1Lex>/Slamf6<tm1Lex>
- Itln1: Itln1<tm1Lex>/Itln1<tm1Lex>
- Zfta: Zfta<tm1.1(KOMP)Vlcg>/Zfta<tm1.1(KOMP)Vlcg> PMID:35087169
- Hint1 (histidine triad nucleotide binding protein 1): Hint1<tm1.1Tpm>/Hint1<tm1.1Tpm> PMID:12748294; Hint1<tm1Tpm>/Hint1<tm1Tpm> PMID:12748294
- Fgfr1: Fgfr1<tm2.1Jrt>/Fgfr1<tm2.1Jrt> PMID:9694798; Fgfr1<tm4.1Jrt>/Fgfr1<tm4.1Jrt> PMID:9694798; Fgfr1<tm5.1Jrt>/Fgfr1<tm5.1Jrt> PMID:9694798
- Zfp148: Zfp148<Gt(XB878)Byg>/Zfp148<+> PMID:18250154
- Ppp2ca: Ppp2ca<tm1.1Nju>/Ppp2ca<tm1.1Nju> PMID:21998041; Ppp2ca<tm1.1Jmli>/Ppp2ca<+> PMID:25628439; Ppp2ca<tm1.1Jmli>/Ppp2ca<tm1.1Jmli> PMID:25628439
- Disp1: Disp1<tm2Amc>/Disp1<tm2Amc> PMID:15576405
- Stx8: Stx8<tm2a(EUCOMM)Wtsi>/Stx8<tm2a(EUCOMM)Wtsi> PMID:24652767
- Ren1: Ren1<tm1Tkh>/Ren1<+> PMID:15563565
- Tnc: Tnc<tm1Ref>/Tnc<tm1Ref> PMID:8692862; Tnc<tm1Sia>/Tnc<tm1Sia> PMID:1383086
- Cadm1: Cadm1<tm1.1Brd>/Cadm1<tm1.1Brd> PMID:16611999
- Septin9: Septin9<tm2.1Emfu>/Septin9<tm2.1Emfu> PMID:21824004
- Tcf7l1: Tcf7l1<tm1.1(cre/ERT2)Hng>/Tcf7l1<tm1.1(cre/ERT2)Hng> PMID:25038042
- Plec: Plec<tm4Gwi>/Plec<tm4Gwi> PMID:17606998
- Dnm2: Dnm2<tm1.1Pdc>/Dnm2<tm1.1Pdc> PMID:20059951
- Atg5: Atg5<Gt(IRESBetageo)4Pgr>/Atg5<Gt(IRESBetageo)4Pgr> PMID:9626506; Atg5<tm1Myok>/Atg5<tm1Myok> PMID:16625204
- Gli3: Gli3<tm3.1Blnw>/Gli3<tm3.1Blnw> PMID:23644062
- Psen1: Psen1<tm1Vln>/Psen1<tm1Vln> PMID:11978821; Psen1<tm1Jzt>/Psen1<tm1Jzt> PMID:11738035
- Nipbl: Nipbl<tm1.1Hpt>/Nipbl<tm1.1Hpt> PMID:24700590
- Shoc2: Shoc2<tm1.1Mhan>/Shoc2<tm1.1Mhan> PMID:20549726
- Shh: Shh<tm1Amc>/Shh<tm2Amc> PMID:11044393; Shh<tm1(cre/ERT2)Tshim>/Shh<tm1(cre/ERT2)Tshim> PMID:21192082; Shh<tm1Ahk>/Shh<tm1Ahk> PMID:22841315
- Lmo3: Lmo3<tm1Thr>/Lmo3<tm1Thr> PMID:14966285; Lmo3<tm2Thr>/Lmo3<tm2Thr> PMID:14966285
- Sapcd2 (suppressor APC domain containing 2): Sapcd2<tm1Sia>/Sapcd2<tm1Sia> PMID:15567712
- Clec14a: Clec14a<tm1Lex>/Clec14a<tm1Lex>
- Ngfr: Ngfr<tm1.1Vk>/Ngfr<tm1.1Vk> PMID:21413144
- Pde6d: Pde6d<tm1Wbae>/Pde6d<tm1Wbae> PMID:17496142
- Matn2: Matn2<tm1Asz>/Matn2<tm1Asz> PMID:15296947
- Drd5: Drd5<tm1Dgen>/Drd5<tm1Dgen>; Drd5<tm1.1Stl>/Drd5<tm1.1Stl> PMID:24843151
- Mkrn1: Mkrn1<Gt(RRB087)Byg>/Mkrn1<Gt(RRB087)Byg> PMID:16882727
- Sumo3: Sumo3<tm1Weiy>/Sumo3<tm1Weiy> PMID:24891386; Sumo3<tm1Weiy>/Sumo3<+> PMID:24891386
- Raf1: Raf1<tm2Ulb>/Raf1<tm2Ulb> PMID:11296227
- Slc2a9 (solute carrier family 2 (facilitated glucose transporter), member 9): Slc2a9<tm1Khm>/Slc2a9<tm1Khm> PMID:25100214
- Tcirg1: Tcirg1<tm1.1Ywd>/Tcirg1<tm1.1Ywd> PMID:19549681
- Atp1a2: Atp1a2<tm2Kwk>/Atp1a2<+> PMID:15564586
- Myo5a: Myo5a<d-52H>/Myo5a<d-52H>; Myo5a<d-61H>/Myo5a<d-61H>; Myo5a<d-78H>/Myo5a<d-78H>; 2 more
- Gt(Ayu21-B137)Imeg: Gt(Ayu21-B137)Imeg/Gt(Ayu21-B137)Imeg PMID:23436999; Gt(Ayu21-B137)Imeg<tm1(CAG-Ptf1aos)Kymm>/Gt(Ayu21-B137)Imeg<tm1(CAG-Ptf1aos)Kymm> PMID:23436999; Gt(Ayu21-B137)Imeg<tm2(CAG-Ptf1aos*/Etn2*)Kymm>/Gt(Ayu21-B137)Imeg<tm2(CAG-Ptf1aos*/Etn2*)Kymm> PMID:23436999
- Sorbs2: Sorbs2<tm1.1Gfng>/Sorbs2<tm1.1Gfng> PMID:26888934
- Alkbh8: Alkbh8<tm1Klng>/Alkbh8<tm1Klng> PMID:20123966
- Vps41: Vps41<tm1Ywd>/Vps41<tm1Ywd> PMID:22698281
- Vbp1: Vbp1<Gt(BA0243)Wtsi>/Y
- Gabarap: Gabarap<Gt(OST28330)Lex>/Gabarap<Gt(OST28330)Lex>; Gabarap<Gt(OST31915)Lex>/Gabarap<Gt(OST31915)Lex> PMID:16307606
- Mllt1: Mllt1<tm1Dw>/Mllt1<+> PMID:12367585
- Rps28: Rps28<GT(RNA2)Whk>/Rps28<GT(RNA2)Whk> PMID:9784405; Rps28<GT(RNA3)Whk>/Rps28<GT(RNA3)Whk> PMID:9784405
- Malat1 (metastasis associated lung adenocarcinoma transcript 1 (non-coding RNA)): Malat1<tm1.2Dlsp>/Malat1<tm1.2Dlsp> PMID:22840402
- Ddx60: Ddx60<tm1d(EUCOMM)Wtsi>/Ddx60<tm1d(EUCOMM)Wtsi> PMID:26457795
- Large2: Large2<tm1(KOMP)Wtsi>/Large2<tm1(KOMP)Wtsi> PMID:25138275
- Ctsw: Ctsw<tm1Ctnp>/Ctsw<tm1Ctnp> PMID:15087452
- Pawr: Pawr<tm1.1Yshi>/Pawr<tm1.1Yshi> PMID:16585168; Pawr<tm1Rang>/Pawr<tm1Rang>
- Mfng: Mfng<tm1Seco>/Mfng<tm1Seco> PMID:19479951
- Med12: Med12<tm1.1Hsch>/Y PMID:20630950; Med12<tm1.1Hsch>/Med12<tm1.1Hsch> PMID:20630950
- Ctps1: Ctps1<em1Slat>/Ctps1<em1Slat> PMID:38438357
- Celrr: Celrr<tm1Vlcg>/Celrr<tm1Vlcg> PMID:24381249
- Ccdc178: Ccdc178<em1Osb>/Ccdc178<em1Osb> PMID:27357688
- Tjp1: Tjp1<tm1Tlch>/Tjp1<tm1Tlch> PMID:23977053; Tjp1<tm1Sats>/Tjp1<+> PMID:18353970; Tjp1<tm1.1Whun>/Tjp1<tm1.1Whun> PMID:25184792
- Ager: Ager<tm1Arnd>/Ager<+> PMID:11353516; Ager<tm1.1Hyam>/Ager<tm1.1Hyam> PMID:16936199; Ager<tm1Lex>/Ager<tm1Lex>
- Tfrc: Tfrc<tm3.1Nca>/Tfrc<tm3.1Nca> PMID:26324903
- Use1: Use1<tm1.1Aha>/Use1<tm1.1Aha> PMID:19188447
- Nxph3: Nxph3<tm1Mami>/Nxph3<tm1Mami> PMID:16055736
- Myf6: Myf6<tm1(cre)Mrc>/Myf6<tm1(cre)Mrc> PMID:15489287
- Olr1: Olr1<tm1Lex>/Olr1<tm1Lex>
- Fbxo10: Fbxo10<em1Ccg>/Fbxo10<em1Ccg> PMID:33914737; Fbxo10<em2Ccg>/Fbxo10<em2Ccg> PMID:33914737
- Lrrk2: Lrrk2<tm3.1Mjfa>/Lrrk2<tm3.1Mjfa>; Lrrk2<tm2Arte>/Lrrk2<tm2Arte> PMID:24427314
- Rnpc3: Rnpc3<tm1a(EUCOMM)Wtsi>/Rnpc3<+> PMID:30254136; Rnpc3<tm1b(EUCOMM)Wtsi>/Rnpc3<+> PMID:30254136
- Scnm1: Scnm1<tm1.1Mm>/Scnm1<tm1.1Mm> PMID:18791226
- Galnt4: Galnt4<tm1Tabk>/Galnt4<tm1Tabk>
- Myod1: Myod1<tm1Jae>/Myod1<tm1Jae> PMID:1330322; Myod1<tm2Glh>/Myod1<tm2Glh> PMID:11969267; Myod1<tm2.1Glh>/Myod1<tm2.1Glh> PMID:11969267
- Hoxa1: Hoxa1<tm2Ipc>/Hoxa1<tm2Ipc> PMID:9053316; Hoxa1<tm1Mrc>/Hoxa1<+> PMID:10529419; Hoxa1<tm7.1(cre)Mrc>/Hoxa1<tm7.1(cre)Mrc> PMID:20171203
- Casp12: Casp12<tm1Dgen>/Casp12<tm1Dgen>
- Itgb1: Itgb1<tm6.1Ref>/Itgb1<tm6.1Ref> PMID:16954348; Itgb1<tm7.1Ref>/Itgb1<tm7.1Ref> PMID:16954348; Itgb1<tm8.1Ref>/Itgb1<tm8.1Ref> PMID:16954348; 2 more
- Cdc42: Cdc42<tm1.1Rac>/Cdc42<tm1.1Rac> PMID:23150167
- Endog (endonuclease G): Endog<tm1Mili>/Endog<tm1Mili> PMID:15601850; Endog<tm1Vdaw>/Endog<tm1Vdaw> PMID:16239930
- Il2rg: Il2rg<tm1.1Vlcg>/Y PMID:23918385
- Setdb1: Setdb1<tm2.1Enl>/Setdb1<tm2.1Enl> PMID:20014010
- Vps4b: Vps4b<em1.1Nju>/Vps4b<+> PMID:33682352
- Stk11 (serine/threonine kinase 11): Stk11<tm1.1Rdp>/Stk11<+> PMID:12226664; Stk11<tm2.1Arte>/Stk11<tm2.1Arte> PMID:24295069
- Cd5: Cd5<tm1Cgn>/Cd5<tm1Cgn> PMID:7517879
- Bach1: Bach1<tm1Igar>/Bach1<tm1Igar> PMID:12356737
- Spock3: Spock3<tm1Htmm>/Spock3<tm1Htmm> PMID:23418755
- Six4: Six4<tm1Kwk>/Six4<tm1Kwk> PMID:11313460
- Il9: Il9<tm2.1Flv>/Il9<+> PMID:24138883
- Pabir2: Pabir2<Gt(AZ0548)Wtsi>/Y
- Itgb3: Itgb3<tm2Aja>/Itgb3<tm2Aja> PMID:19005179; Itgb3<tm1.1Wlbcr>/Itgb3<tm1.1Wlbcr> PMID:19933310
- Socs1: Socs1<tm3Wehi>/Socs1<tm3Wehi> PMID:12705851; Socs1<tm1Ayos>/Socs1<tm1Ayos> PMID:18322180
- Tcea3: Tcea3<tm1Skmz>/Tcea3<tm1Skmz> PMID:22491241
- Itpr2: Itpr2<tm1Kmik>/Itpr2<tm1Kmik> PMID:16195467
- Calb1: Calb1<tm1.1(folA/cre)Hze>/Calb1<+>
- Adam9: Adam9<tm1Bbl>/Adam9<tm1Bbl> PMID:11839819
- Ptpn7 (protein tyrosine phosphatase, non-receptor type 7): Ptpn7<tm1Bwz>/Ptpn7<tm1Bwz> PMID:11564869
- Cpa1: Cpa1<tm1(cre/ERT2)Dam>/Cpa1<tm1(cre/ERT2)Dam> PMID:17609113
- Scnn1b: Scnn1b<tm1Ipt>/Scnn1b<tm1Ipt> PMID:9990093; Scnn1b<tm1.1Hum>/Scnn1b<tm1.1Hum> PMID:19036848
- Scamp1: Scamp1<tm1Sud>/Scamp1<tm1Sud> PMID:10551807
- Pdlim3: Pdlim3<tm1Dsb>/Pdlim3<tm1Dsb> PMID:11238905
- Ubash3b: Ubash3b<tm1Jni>/Ubash3b<tm1Jni> PMID:12370296
- Halr1: Halr1<tm1Vlcg>/Halr1<tm1Vlcg> PMID:24381249; Halr1<em1Shx>/Halr1<em1Shx> PMID:29420831
- Zbtb32: Zbtb32<tm1Ppp>/Zbtb32<tm1Ppp> PMID:15542853
- Lrch2: Lrch2<Gt(RRI232)Byg>/Y
- Cul9: Cul9<tm1Jdec>/Cul9<tm1Jdec> PMID:15964813
- Sox12: Sox12<tm1.1Weg>/Sox12<tm1.1Weg> PMID:18505825; Sox12<tm1.1Vlf>/Sox12<tm1.1Vlf> PMID:20596238
- Syt7: Syt7<tm1Sud>/Syt7<tm1Sud>; Syt7<tm2Sud>/Syt7<tm2Sud>
- Rabgap1l: Rabgap1l<Gt(PT1-ATG)1Ber>/Rabgap1l<Gt(PT1-ATG)1Ber> PMID:10585558
- Smco2: Smco2<tm1b(EUCOMM)Wtsi>/Smco2<tm1b(EUCOMM)Wtsi> PMID:27357688
- Dnajc13: Dnajc13<tm1.1Mjfa>/Dnajc13<tm1.1Mjfa> PMID:31082451
- Akap13: Akap13<Gt(AG0213)Wtsi>/Akap13<Gt(AG0213)Wtsi> PMID:23658642; Akap13<Gt(CSJ288)Byg>/Akap13<Gt(CSJ288)Byg> PMID:23658642
- Chrd: Chrd<tm2.1Vlcg>/Chrd<tm2.1Vlcg> PMID:23918385
- Ccl11: Ccl11<tm1Brv>/Ccl11<tm1Brv> PMID:9808585
- Rhpn2: Rhpn2<tm1Ssch>/Rhpn2<tm1Ssch> PMID:15767687
- Pou4f3: Pou4f3<tm1.1Nat>/Pou4f3<tm1.1Nat>
- Il36rn: Il36rn<tm1Hblu>/Il36rn<tm1Hblu> PMID:17908936
- Phox2b (paired-like homeobox 2b): Phox2b<tm3.1Jbr>/Phox2b<tm3.1Jbr> PMID:19940179
- Galnt10: Galnt10<Gt(OST354785)Lex>/Galnt10<Gt(OST354785)Lex>
- Myh14: Myh14<tm1Rsad>/Myh14<tm1Rsad> PMID:20861308
- Palm: Palm<tm1.2Kili>/Palm<tm1.2Kili> PMID:23709172
- Kcnk3: Kcnk3<tm1.2Daba>/Kcnk3<tm1.2Daba>
- Poglut3: Poglut3<tm1.3Rsh>/Poglut3<tm1.3Rsh> PMID:38844137
- C1qtnf5: C1qtnf5<tm1.1Geno>/C1qtnf5<tm1.1Geno> PMID:22110650
- Atp1b1: Atp1b1<tm1.1Akra>/Atp1b1<tm1.1Akra> PMID:19683723
- Porcn (porcupine O-acyltransferase): Porcn<tm1.1Lcm>/Y PMID:21768372; Porcn<tm1.1Lcm>/Porcn<tm1.1Lcm> PMID:21768372; Porcn<tm1.1Jrt>/Y PMID:23760955; 1 more
- Mif: Mif<tm1Mky>/Mif<tm1Mky> PMID:10809963
- Smad1: Smad1<tm1Abr>/Smad1<tm1Abr> PMID:21420501
- Aicda (activation-induced cytidine deaminase): Aicda<tm1.1(cre/ERT2)Crey>/Aicda<+> PMID:19855380
- Hoxa5: Hoxa5<tm1.1Ljea>/Hoxa5<tm1.1Ljea> PMID:17417799
- Slc6a9: Slc6a9<tm1Veul>/Slc6a9<tm1Veul> PMID:20468048
- Itpr3: Itpr3<tm1Kmik>/Itpr3<tm1Kmik> PMID:16195467
- Arl6ip5: Arl6ip5<tm1.1Jwzh>/Arl6ip5<tm1.1Jwzh> PMID:22461904
- Mir193b: Mir193b<tm1.1Mam>/Mir193b<tm1.1Mam>
- Itpkc: Itpkc<tm1Ssch>/Itpkc<tm1Ssch> PMID:14517551
- Rasgrf2: Rasgrf2<tm1(cre/folA)Hze>/Rasgrf2<+>
- Alx4: Alx4<tm1Rwi>/Alx4<+> PMID:9374397
- Thyn1: Thyn1<tm1.2Osb>/Thyn1<tm1.2Osb> PMID:31329649
- Slc6a1: Slc6a1<tm1.1Lst>/Slc6a1<tm1.1Lst> PMID:12451126
- Tmem26: Tmem26<tm1.1Uqah>/Tmem26<tm1.1Uqah> PMID:21980401
- Parvg (parvin, gamma): Parvg<tm1Ref>/Parvg<tm1Ref> PMID:16479001
- Pals1 (protein associated with LIN7 1, MAGUK family member): Pals1<tm1Caw>/Pals1<tm1Caw> PMID:20399730
- Rab11fip5: Rab11fip5<tm1Sud>/Rab11fip5<tm1Sud>
- Ar: Ar<tm1Fcl>/Ar<tm1Fcl> PMID:17360365; Ar<tm1Jdz>/Y PMID:16326839; Ar<tm1Chc>/Y PMID:12370412; 2 more
- Lin7b: Lin7b<tm1Dsb>/Lin7b<tm1Dsb> PMID:11104771
- Alkbh3: Alkbh3<tm1Klng>/Alkbh3<tm1Klng> PMID:16642038
- Shc1: Shc1<tm2Paw>/Shc1<tm2Paw> PMID:17626887; Shc1<tm5Paw>/Shc1<tm5Paw> PMID:17626887
- Shcbp1: Shcbp1<tm1c(EUCOMM)Wtsi>/Shcbp1<tm1c(EUCOMM)Wtsi> PMID:25153088
- Bcl2l13: Bcl2l13<em1Lrsn>/Bcl2l13<em1Lrsn> PMID:36608143
- Col1a2: Col1a2<tm1Mcbr>/Col1a2<tm1Mcbr> PMID:19594296
- Ikbkb: Ikbkb<tm1Cgn>/Ikbkb<tm1Cgn> PMID:14499113
- Sap130: Sap130<Tn(sb-Tyr)1799B.CA9Ove>/Sap130<Tn(sb-Tyr)1799B.CA9Ove> PMID:21937600
- Gad1: Gad1<tm1Rpa>/Gad1<tm1Rpa> PMID:17582330
- Ntsr1: Ntsr1<tm1Hmno>/Ntsr1<tm1Hmno> PMID:14725975; Ntsr1<tm1Dgen>/Ntsr1<tm1Dgen>
- Cobl: Cobl<C101>/Cobl<C101> PMID:7586755
- Ctsz: Ctsz<tm1Thre>/Ctsz<tm1Thre> PMID:20133781
- S1pr1: S1pr1<tm2Rlp>/S1pr1<tm2Rlp> PMID:12869509
- Il1f10: Il1f10<tm1Gpa>/Il1f10<tm1Gpa> PMID:29554104
- Hspb1: Hspb1<tm1Msk>/Hspb1<tm1Msk> PMID:17661394
- Tex56: Tex56<em1Osb>/Tex56<em1Osb> PMID:27357688
- Saxo1: Saxo1<em1Zuk>/Saxo1<em1Zuk> PMID:32814578
- Sulf1: Sulf1<tm1.1Cpe>/Sulf1<tm1.1Cpe> PMID:17720696
- Ccn5: Ccn5<tm1(KOMP)Vlcg>/Ccn5<tm1(KOMP)Vlcg> PMID:29396648
- Lctl: Lctl<tm1Lex>/Lctl<tm1Lex>
- Glis1: Glis1<tm1Mnks>/Glis1<tm1Mnks> PMID:12385751
- Sfrp2: Sfrp2<tm1Nat>/Sfrp2<tm1Nat>
- Sp5: Sp5<tm1Rbe>/Sp5<tm1Rbe> PMID:11071760
- Dicer1 (dicer 1, ribonuclease type III): Dicer1<tm1Snj>/Dicer1<tm1Snj> PMID:18591425; Dicer1<tm2.1Vlcg>/Dicer1<tm2.1Vlcg> PMID:23918385; Dicer1<tm1.1Doca>/Dicer1<tm1.1Doca> PMID:25329700
- Bmx: Bmx<tm1Ali>/Bmx<tm1Ali> PMID:11416142
- Galnt1: Galnt1<tm1Jxm>/Galnt1<tm1Jxm>
- Mybl1: Mybl1<tm1.1Wtsn>/Mybl1<tm1.1Wtsn> PMID:17072340
- Plxnc1: Plxnc1<tm1Alk>/Plxnc1<tm1Alk> PMID:12879062
- Prkab1: Prkab1<tm1a(KOMP)Wtsi>/Prkab1<tm1a(KOMP)Wtsi>
- Ugdh: Ugdh<tm1.1Xzh>/Ugdh<tm1.1Xzh> PMID:22745308
- Clcn5: Clcn5<tm4.1Tjj>/Y PMID:20351103
- Nlgn3: Nlgn3<tm2.1Sud>/Y PMID:17823315
- Rhoa: Rhoa<tm1Csab>/Rhoa<tm1Csab> PMID:23935982
- Cd84: Cd84<tm1Beni>/Cd84<tm1Beni> PMID:25551754
- Kdm5a: Kdm5a<tm1Kael>/Kdm5a<tm1Kael> PMID:17320163
- Akirin1: Akirin1<tm1.1Aki>/Akirin1<tm1.1Aki> PMID:18066067
- Cdk4: Cdk4<tm2.2Bbd>/Cdk4<tm2.2Bbd>
- Ilk: Ilk<tm4.1Ref>/Ilk<tm4.1Ref> PMID:19829382; Ilk<tm5.1Ref>/Ilk<tm5.1Ref> PMID:19829382; Ilk<tm6.1Ref>/Ilk<tm6.1Ref> PMID:19829382; 1 more
- Mki67: Mki67<tm1.1Cle>/Mki67<tm1.1Cle> PMID:25092767
- Psen2: Psen2<tm1Ber>/Psen2<tm1Ber> PMID:10557208; Psen2<tm1Haa>/Psen2<tm1Haa> PMID:10497236
- Sh3gl1: Sh3gl1<tm1Pdc>/Sh3gl1<tm1Pdc> PMID:22099461
- Samhd1: Samhd1<tm1a(EUCOMM)Wtsi>/Samhd1<tm1a(EUCOMM)Wtsi> PMID:23972988
- Txnip: Txnip<Gt(ROSA)83Sor>/Txnip<Gt(ROSA)83Sor> PMID:17143286
- Spry1: Spry1<tm1Jdli>/Spry1<tm1Jdli> PMID:15691764
- Pdx1: Pdx1<tm1Egs>/Pdx1<+> PMID:16794995; Pdx1<tm4Cvw>/Pdx1<tm4Cvw> PMID:18155690
- Eldr: Eldr<tm1Vlcg>/Eldr<tm1Vlcg> PMID:24381249
- Bik: Bik<tm1Ast>/Bik<tm1Ast> PMID:14749373
- Plch2: Plch2<tm1Kfu>/Plch2<tm1Kfu> PMID:20060933
- Klk7: Klk7<tm1(KOMP)Vlcg>/Klk7<tm1(KOMP)Vlcg> PMID:29311134
- Ikbke: Ikbke<tm1Aki>/Ikbke<tm1Aki> PMID:15210742
- Ezh2: Ezh2<tm1Tara>/Ezh2<tm1Tara> PMID:12496962
- Cox15: Cox15<m1Mhda>/Cox15<m1Mhda>
- Anxa5: Anxa5<tm1Epo>/Anxa5<tm1Epo> PMID:12665588
- Egfl7: Egfl7<tm1.1Cjku>/Egfl7<tm1.1Cjku> PMID:18987025; Egfl7<Gt(1-13)Stmn>/Egfl7<Gt(1-13)Stmn> PMID:9986727
- Fam120c: Fam120c<Gt(AP0628)Wtsi>/Y
- Tbx10: Tbx10<tm1.1Miu>/Tbx10<tm1.1Miu> PMID:20162674
- Esyt3: Esyt3<tm1d(EUCOMM)Wtsi>/Esyt3<tm1d(EUCOMM)Wtsi> PMID:25486202
- Ica1: Ica1<tm1Mdos>/Ica1<tm1Mdos> PMID:11751995
- Itgb5: Itgb5<tm1Des>/Itgb5<tm1Des> PMID:10629031
- Slc12a8 (solute carrier family 12 (potassium/chloride transporters), member 8): Slc12a8<Gt(OST428069)Lex>/Slc12a8<Gt(OST428069)Lex>
- Rhox5 (reproductive homeobox 5): Rhox5<tm1Clm>/Rhox5<tm1Clm> PMID:9769172
- Rab7: Rab7<tm1.1Ale>/Rab7<tm1.1Ale>
- Ubtf: Ubtf<tm1.1Tmss>/Ubtf<tm1.1Tmss> PMID:25121932
- Mknk1: Mknk1<tm1Fuku>/Mknk1<tm1Fuku> PMID:15254222
- Vegfa (vascular endothelial growth factor A): Vegfa<tm3.1Pec>/Vegfa<tm3.1Pec> PMID:11827992; Vegfa<tm3Gne>/Vegfa<tm3Gne> PMID:17360669
- Egfl6: Egfl6<tm1Ksek>/Y PMID:22613833; Egfl6<em1Osb>/Egfl6<em1Osb> PMID:32231122
- Grpr: Grpr<tm1Jfb>/Grpr<tm1Jfb> PMID:9501238
- Cdt1 (chromatin licensing and DNA replication factor 1): Cdt1<del>/Cdt1<del> PMID:23817338
- Tpcn1: Tpcn1<tm1Dgen>/Tpcn1<tm1Dgen>; Tpcn1<Gt(OST359423)Lex>/Tpcn1<Gt(OST359423)Lex>
- Dmd: Dmd<Gt(pT1ATGBetageo)1Ruiz>/Dmd<Gt(pT1ATGBetageo)1Ruiz> PMID:12904583; Dmd<tm1Khan>/Dmd<tm1Khan> PMID:15694376
- Ubqln3: Ubqln3<tm1(KOMP)Vlcg>/Ubqln3<tm1(KOMP)Vlcg> PMID:25776854; Ubqln3<em1Osb>/Ubqln3<em1Osb> PMID:27357688
- L1td1: L1td1<tm1Yam>/L1td1<tm1Yam> PMID:21637830
- Mmp10: Mmp10<tm1Lex>/Mmp10<tm1Lex>
- Gcm2 (glial cells missing homolog 2): Gcm2<tm1.1Malx>/Gcm2<tm1.1Malx> PMID:24736975
- Gata3 (GATA binding protein 3): Gata3<tm1Jeng>/Gata3<+> PMID:7550312; Gata3<tm1Jfz>/Gata3<tm1Jfz> PMID:15475959
- Esr1: Esr1<tm2.1(cre)And>/Esr1<tm2.1(cre)And>
- Id2: Id2<tm1Gtbz>/Id2<tm1Gtbz> PMID:21587207
- Mecp2: Mecp2<tm3.1Bird>/Y; Mecp2<tm3.1Bird>/Mecp2<tm3.1Bird>
- Bcl7b: Bcl7b<tm1.1Ban>/Bcl7b<tm1.1Ban> PMID:29213114
- Igh: Igh<tm1.1Cog>/Igh<tm1.1Cog> PMID:12471120
- Foxi2: Foxi2<tm1.1Akg>/Foxi2<tm1.1Akg> PMID:26550799
- Fzd8: Fzd8<tm1Dgen>/Fzd8<tm1Dgen>; Fzd8<tm1Nat>/Fzd8<tm1Nat> PMID:21343368
- Fasl: Fasl<tm1Lest>/Fasl<tm1Lest> PMID:14764677
- Samd11: Samd11<em1Tfur>/Samd11<em1Tfur> PMID:33603070
- Smad5: Smad5<tm1Huy>/Smad5<tm1Huy> PMID:14502571
- Oxtr: Oxtr<tm1.1Wsy>/Oxtr<tm1.1Wsy> PMID:18356275
- Fen1: Fen1<tm1Klng>/Fen1<+> PMID:12861020; Fen1<tm1Bhsh>/Fen1<+> PMID:17283043
- Cfap144: Cfap144<tm1.2Arte>/Cfap144<tm1.2Arte> PMID:30279523
- Cdx2: Cdx2<tm1Khk>/Cdx2<tm1Khk> PMID:19386267; Cdx2<tm1Yxz>/Cdx2<tm1Yxz> PMID:22814996
- Arhgap12: Arhgap12<Gt(OST237375)Lex>/Arhgap12<Gt(OST237375)Lex>
- Hlf: Hlf<tm1Schb>/Hlf<tm1Schb> PMID:15175240
- Timp2: Timp2<tm1Jjc>/Timp2<tm1Jjc> PMID:10827176
- Ppp1r15a: Ppp1r15a<tm1Kii>/Ppp1r15a<tm1Kii> PMID:12824288
- Evl (Ena-vasodilator stimulated phosphoprotein): Evl<tm1Fbg>/Evl<tm1Fbg> PMID:17988629
- Anp32e: Anp32e<tm1Mak>/Anp32e<tm1Mak> PMID:21049064
- Pparg: Pparg<tm1.1Mgn>/Pparg<tm1.1Mgn> PMID:11857800
- Ubqlnl: Ubqlnl<tm1(KOMP)Vlcg>/Ubqlnl<tm1(KOMP)Vlcg> PMID:26043068; Ubqlnl<em1Osb>/Ubqlnl<em1Osb> PMID:27357688
- Mir155 (microRNA 155): Mir155<tm1.1Ggard>/Mir155<tm1.1Ggard> PMID:25367574
- Gja5: Gja5<tm1Mchn>/Gja5<tm1Mchn> PMID:20026782
- Klhl4 (kelch-like 4): Klhl4<tm1Ali>/Klhl4<tm1Ali>
- Spink8: Spink8<em2Osb>/Spink8<em2Osb> PMID:27357688; Spink8<em1Osb>/Spink8<em1Osb> PMID:27357688

Phenotype: no abnormal phenotype detected
normal viability, fertility, appearance and behavior; reported phenotype is indistinguishable from controls
Identifier: MP:0002169
Synonyms: no phenotype: no defect detected; wild type; wild-type
Parent terms: is a normal phenotype
